Set: Parietal Cells
Species: Homo sapiens
Database: Enrichr library PanglaoDB Augmented 2021
Set type: marker genes of a cell type
Resource: https://panglaodb.se/

Genes (111):
ABAT, ABLIM1, ABLIM2, ADCY5, AGAP1, ANK3, AQP4, ARFGEF3, ASAP3, ATP4B, ATP9A, BAIAP3, BMI1, C2orf72, CACNA1H, CAMSAP3, CAPN13, CAPN9, CD24, CFAP90, CGN, CHDH, COBL, CP, CXADR,
DLG3, DSCAML1, EBF4, EPB41L4B, ERBB3, FAAH, FAM110C, FGFR2, FGFR3, FOXJ1, GJB1, HAMP, HDC, HID1, HIP1R, HLF, HOOK1, KALRN, KCNE2, KCNQ1, KIAA1671, MAL2, MAOB, MAPK4, MCF2L,
MTUS1, MYH14, MYO5B, MYO5C, MYRIP, NDRG2, NEBL, NEO1, PAIP2B, PATJ, PCDH1, PDE9A, PHYHIPL, PIK3C2B, PLEKHA6, PLEKHA7, PLEKHH1, PLPPR1, PLXNB1, PODXL, POU2AF3, PPP1R13B, PPP1R1B, PPP1R9A, PRKCZ,
PROM1, PTCH1, PTPRT, RAI2, RALGPS1, RAP1GAP, RAPGEF5, SGK2, SH3BGRL2, SHANK2, SHC2, SHH, SLC12A6, SLC22A23, SLC6A1, SORBS1, SORBS2, SOWAHA, SOWAHB, SPARCL1, SRCIN1, SYBU, SYT13, SYT7, TMEM125,
TMPRSS2, TOX3, TPPP, TRIM2, USH1C, USP54, WNK2, ZBTB7C, ZDHHC11B, ZNF704, ZSWIM5
